Compound: Gbr 12935
Species: Homo sapiens
Database: DSigDB
Evidence: ChEMBL activity

Targets (6):
- EHMT2 (euchromatic histone lysine methyltransferase 2): Potency 10000.0 nM
- CBX1 (chromobox 1): Potency 8.4 nM
- TP53 (tumor protein p53): Potency 31622.8 nM
- ALOX15 (arachidonate 15-lipoxygenase): Potency 25118.9 nM
- CYP2D6 (cytochrome P450 family 2 subfamily D member 6 (gene/pseudogene)): AC50 316.23 nM; AC50 2511.89 nM; Potency 2511.9 nM; Potency 316.2 nM
- CYP2C9 (cytochrome P450 family 2 subfamily C member 9): AC50 25118.9 nM; Potency 25118.9 nM
